Organism: Mus musculus
Source: DIANA-TarBase v9

Targets supported by HITS-CLIP (2):
Prrc2c, Scd2

microRNA: mmu-miR-1968-3p
